GOMF_ALPHA_1_3_FUCOSYLTRANSFERASE_ACTIVITY
Mus musculus, MSigDB 2026.2.Mm, GO molecular function

alpha-(1->3)-fucosyltransferase activity

Exact source: GO:0046920

Members (5):
Fut4, Pofut4, Pofut3, Fut9, Fut7
